# allantoicase activity

Organism: Pseudomonas aeruginosa PAO1
Source: Gene Ontology annotations
Aspect: molecular function
Evidence codes: IEA electronic annotation

Catalysis of the reaction: allantoate + H2O = (S)-ureidoglycolate + urea.

Genes annotated directly (1):
- alc (allantoicase): enables, IEA

Identifier: GO:0004037
Synonyms: allantoine amidinohydrolase activity
Parent terms: is a hydrolase activity, acting on carbon-nitrogen (but not peptide) bonds, in linear amidines
